Transcription factor: NR3C2 (nuclear receptor subfamily 3 group C member 2)
Species: Homo sapiens
Database: ChEA3 tissue library, innate immunity
Content: genes co-expressed with the factor in samples of this tissue

Co-expressed genes (300):
TMEM47 NTRK2 QKI SOX9 NBEA ZIC3 TRIM2 TOX3 ZNF608 KIF1B CTNND2 DACH1 EDNRB FIGN STOX2 WNT3 LRCH2 PPP1R9A RFX3 MAGI3 AKT3 CRISPLD1 LIFR TMEM178B ADGRB3
PARD3B TMEFF1 LRP2 FLRT3 ZNF711 GAB1 LRRC4C ERBB4 GRIA3 FNBP1L AKAP6 LRP4 SCRN1 VGLL3 KIF21A CLVS2 FZD3 MAGI1 FAT3 TENM3 GRIA4 TTC3 ASXL3 MAP6 POU3F4
ZNF536 CSRNP3 PAX3 EFNB2 MPDZ KIAA1549L NFIA RP3-403A15.5 PEG3 PCDHA6 WNK3 WNT7A ZIC1 SCN3A CACHD1 ADGRL2 FIBIN PPFIA2 CRB2 ZIC5 RUFY3 GOLGA2P10 PDE3A PFN2 ZFHX4
ZNF532 DCX ANKRD50 CACNA2D1 ARHGAP21 MEGF10 VANGL2 ELMOD1 DZIP1 PGAP1 PPP1R3C SEPTIN3 PCDH17 MAP2 PDZRN3 NRG3 MN1 JAM2 COL4A5 MBOAT2 EPB41L4B CXADR ROBO1 ANK2 UNC5D
NOL4 ADGRL3 SLC35F1 DCLK1 POU3F2 TENM1 KIF5C ABI2 PLCH1 CASK ROBO2 SDK1 GPM6B MID1 DDAH1 KIT APP CNN3 GLI3 ENAH SLC16A14 NEO1 GRID2 DCC PTPN21
WASF3 SCAMP1 SLAIN1 NOS1AP AFDN PCDH18 EPHA5 ABAT LRP6 SOX11 PAK3 FSTL5 IRX2 PNMA2 IRX1 FAM171B RELN DLG5 RAB3C RORA RFX4 THSD7A EGLN1 SOX4 PRICKLE2
MAPK10 CASD1 PCDH10 SGCB CADM3 DPP10 TMEM132C PDE9A CXXC4 RCOR2 KIF5A LRRC7 CDH2 SPTBN1 AUTS2 PTPRF SCHIP1 GRIA1 MYEF2 BSN CHL1 DLG2 ADCYAP1R1 MYH10 PTPRZ1
SYT11 ST8SIA1 RAB6B NCKAP1 BNIP3 NOVA2 CNTN1 LRRN3 NLGN1 RBFOX2 KIF3A YES1 KIAA1549 PCDH7 FBXO11 KAZN RCN1 NMNAT2 PCDHGB7 PCDHB2 AGAP1 PTPRD TJP1 YAP1 CADM2
DCLK2 ARK2C ADCY1 LRATD1 RFTN2 ELAVL2 PCDHB10 NCAM2 MCC NEUROD6 RUNX1T1 ITSN1 FAT4 NCKAP5 TENM2 PREX2 PLXNA2 CNTN4 STK39 IGFBPL1 SEMA6A EBF2 NUDT3 TNKS CDON
SYT1 PCDHGB6 MASP1 LRRTM2 SNCAIP NEUROG2 SOX1 TUBB2B SYT13 SNAP91 TNIK TAGLN3 LRATD2 POU3F3 SORBS1 ST8SIA2 NYAP1 LIMCH1 KCNQ3 DHX40 KIF1A NINL MAP1B NSD3 RCN2
CIMAP3 ASCL1 PYGO1 PCYT1B USP22 MSL1 SPHKAP ZIC2 MMP16 LDB2 IRS1 ZMYND11 SCN3B CDO1 PGAP4 ID4 TRPC1 FHOD3 RBFOX1 MTURN ZNF354C TMEM200C CBX1 SMARCA1 SERTAD4
CELSR2 GREB1L NOVA1 FGF11 LAMA2 B3GALNT1 PAK5 ZFYVE9 PCLO PAM IGSF3 DPYSL3 NAP1L1 ARFGEF3 GPM6A COL11A1 PLPPR5 UBE2QL1 GPR161 TRIM45 OGA LYPD1 WNK2 ARHGAP35 KIF3C
